CHD7
Homo sapiens, miEAA, NPInter mature

microRNAs (189):
hsa-miR-96-3p, hsa-miR-3128, hsa-miR-27b-3p, hsa-miR-3171, hsa-miR-520g-3p, hsa-miR-27a-3p, hsa-miR-32-3p, hsa-miR-4782-3p, hsa-miR-130a-3p, hsa-miR-379-3p, hsa-miR-1244, hsa-miR-452-3p, hsa-miR-1910-5p, hsa-miR-30b-3p, hsa-miR-615-3p, hsa-miR-200b-3p, hsa-miR-499a-3p, hsa-miR-330-3p, hsa-miR-571, hsa-miR-802, hsa-miR-15a-3p, hsa-miR-23a-3p, hsa-miR-558, hsa-miR-1197, hsa-miR-196a-3p,
hsa-miR-205-3p, hsa-miR-668-3p, hsa-miR-655-3p, hsa-miR-1183, hsa-miR-1294, hsa-miR-411-3p, hsa-miR-4500, hsa-miR-34b-3p, hsa-miR-4282, hsa-miR-548j-5p, hsa-miR-30a-3p, hsa-miR-323a-3p, hsa-miR-98-5p, hsa-miR-23c, hsa-miR-550a-3p, hsa-miR-3120-3p, hsa-miR-495-3p, hsa-miR-4274, hsa-miR-515-3p, hsa-miR-527, hsa-miR-4311, hsa-miR-142-3p, hsa-miR-630, hsa-miR-1193, hsa-miR-548b-3p,
hsa-miR-200a-3p, hsa-miR-548v, hsa-miR-139-3p, hsa-miR-376b-3p, hsa-miR-22-3p, hsa-miR-4321, hsa-miR-338-3p, hsa-miR-508-3p, hsa-miR-548d-3p, hsa-miR-624-3p, hsa-miR-433-3p, hsa-miR-190a-5p, hsa-miR-3143, hsa-miR-421, hsa-miR-297, hsa-miR-7-2-3p, hsa-miR-3065-3p, hsa-miR-202-3p, hsa-miR-323b-3p, hsa-miR-654-3p, hsa-miR-518a-3p, hsa-miR-155-3p, hsa-miR-181d-5p, hsa-miR-497-3p, hsa-miR-620,
hsa-miR-31-3p, hsa-miR-574-3p, hsa-miR-548c-3p, hsa-miR-194-5p, hsa-miR-181b-5p, hsa-miR-4259, hsa-miR-3115, hsa-miR-20b-3p, hsa-miR-548h-5p, hsa-miR-181c-3p, hsa-miR-369-3p, hsa-miR-3163, hsa-miR-376a-3p, hsa-miR-410-3p, hsa-miR-186-3p, hsa-miR-675-3p, hsa-miR-570-3p, hsa-miR-559, hsa-miR-520d-3p, hsa-miR-424-3p, hsa-miR-377-3p, hsa-miR-545-3p, hsa-miR-19a-3p, hsa-miR-182-3p, hsa-miR-200c-3p,
hsa-miR-664a-3p, hsa-miR-3153, hsa-miR-196b-3p, hsa-miR-892a, hsa-miR-3127-5p, hsa-miR-1306-3p, hsa-miR-513b-5p, hsa-miR-23b-3p, hsa-miR-335-3p, hsa-miR-3160-3p, hsa-miR-148b-3p, hsa-miR-3176, hsa-miR-449c-3p, hsa-miR-215-5p, hsa-miR-548n, hsa-miR-101-3p, hsa-miR-30e-3p, hsa-miR-4328, hsa-miR-3146, hsa-miR-582-3p, hsa-miR-181a-3p, hsa-miR-520h, hsa-miR-485-3p, hsa-miR-644a, hsa-miR-30c-1-3p,
hsa-miR-607, hsa-miR-141-3p, hsa-miR-584-5p, hsa-miR-3148, hsa-miR-590-3p, hsa-miR-488-3p, hsa-miR-107, hsa-miR-4288, hsa-miR-4262, hsa-miR-641, hsa-miR-1270, hsa-miR-6766-3p, hsa-miR-489-3p, hsa-miR-4458, hsa-miR-374b-3p, hsa-miR-1283, hsa-miR-30d-3p, hsa-miR-544b, hsa-miR-224-3p, hsa-miR-513a-3p, hsa-miR-15b-3p, hsa-miR-138-1-3p, hsa-miR-516a-3p, hsa-miR-548x-3p, hsa-miR-137-3p,
hsa-miR-759, hsa-miR-33b-3p, hsa-miR-877-3p, hsa-miR-192-3p, hsa-miR-498-5p, hsa-miR-548i, hsa-miR-190b-5p, hsa-miR-632, hsa-miR-516b-3p, hsa-miR-103a-2-5p, hsa-miR-1271-5p, hsa-miR-548p, hsa-miR-885-3p, hsa-miR-5688, hsa-miR-2113, hsa-miR-4307, hsa-miR-1231, hsa-miR-661, hsa-miR-487a-3p, hsa-miR-600, hsa-miR-4255, hsa-miR-548a-5p, hsa-miR-4272, hsa-miR-711, hsa-miR-548w,
hsa-miR-126-3p, hsa-miR-454-3p, hsa-miR-1303, hsa-miR-195-3p, hsa-miR-4261, hsa-miR-524-3p, hsa-miR-16-1-3p, hsa-miR-645, hsa-miR-487b-3p, hsa-miR-3133, hsa-miR-1305, hsa-miR-7-1-3p, hsa-miR-154-3p, hsa-miR-219a-1-3p
